# CAAAUGC

Organism: Homo sapiens
Source: miEAA, miRBase Seed family mature

microRNAs (2):
hsa-miR-105-5p, hsa-miR-7853-5p
